Kinase: SNRK (SNF related kinase)
Species: Homo sapiens
Database: KEA3, BioGRID 2021 library
Content: binding partners from BioGRID

Interacting proteins (10):
ABHD5, ADAMTS12, GDF5, PLEKHA4, PRKAA1, STK11, STK16, TRIB3, VIRMA, XPO1
